# thyroid cancer

Organism: Homo sapiens
Source: Alliance of Genome Resources disease annotations
Evidence codes: IEA electronic annotation; IEP expression pattern

An endocrine gland cancer located in the thyroid gland located in the neck below the thyroid cartilage.

Associated genes (5):
- CDH16 (cadherin 16): marker, IEP PMID:22028439
- MAPK1 (mitogen-activated protein kinase 1): marker, IEP PMID:28992617
- MIR21 (microRNA 21): implicated via orthology, IEA based on Mir21 (Rno)
- MIR422A (microRNA 422a): marker, IEP PMID:28938536
- MT-ATP6 (mitochondrially encoded ATP synthase 6): implicated via orthology, IEA based on ATP6 (Sce)

Further genes annotated to more specific terms (50):
- CDH5 (cadherin 5)
- RET (ret proto-oncogene)
- EMCN (endomucin)
- TP53 (tumor protein p53)
- PRKAR1A (protein kinase cAMP-dependent type I regulatory subunit alpha)
- RXRG (retinoid X receptor gamma)
- RRS1 (regulator of ribosome synthesis 1)
- LEF1 (lymphoid enhancer binding factor 1)
- MIR181B1 (microRNA 181b-1)
- PLAU (plasminogen activator, urokinase)
- SRGAP1 (SLIT-ROBO Rho GTPase activating protein 1)
- NDUFA13 (NADH:ubiquinone oxidoreductase subunit A13)
- PSMB9 (proteasome 20S subunit beta 9)
- MIR222 (microRNA 222)
- TIMM44 (translocase of inner mitochondrial membrane 44)
- TPM3 (tropomyosin 3)
- CTNNB1 (catenin beta 1)
- PTPRB (protein tyrosine phosphatase receptor type B)
- HRAS (HRas proto-oncogene, GTPase)
- KDR (kinase insert domain receptor)
- FLT1 (fms related receptor tyrosine kinase 1)
- CAT (catalase)
- MIR221 (microRNA 221)
- RAP1GAP (RAP1 GTPase activating protein)
- WDR3 (WD repeat domain 3)
- NRAS (NRAS proto-oncogene, GTPase)
- RUNX3 (RUNX family transcription factor 3)
- HABP2 (hyaluronan binding protein 2)
- MINPP1 (multiple inositol-polyphosphate phosphatase 1)
- CD93 (CD93 molecule)
- ATM (ATM serine/threonine kinase)
- CD34 (CD34 molecule)
- PRLR (prolactin receptor)
- CCND1 (cyclin D1)
- PTEN (phosphatase and tensin homolog)
- CDH1 (cadherin 1)
- ROBO4 (roundabout guidance receptor 4)
- ATP6V0C (ATPase H+ transporting V0 subunit c)
- CAMK2N1 (calcium/calmodulin dependent protein kinase II inhibitor 1)
- FLT4 (fms related receptor tyrosine kinase 4)
- THRB (thyroid hormone receptor beta)
- MYCBP2 (MYC binding protein 2)
- NKX2-1 (NK2 homeobox 1)
- MYC (MYC proto-oncogene, bHLH transcription factor)
- CBX7 (chromobox 7)
- BRD4 (bromodomain containing 4)
- FOXE1 (forkhead box E1)
- XRCC1 (X-ray repair cross complementing 1)
- BRAF (B-Raf proto-oncogene, serine/threonine kinase)
- KMT2D (lysine methyltransferase 2D)

Identifier: DOID:1781
Synonyms: cancer of the thyroid; cancer of thyroid; malignant neoplasm of thyroid gland; malignant tumour of thyroid gland; thyroid cancers; thyroid gland cancer
Parent terms: is a endocrine gland cancer; is a Thyroid Neoplasms
Child terms with annotated genes: thyroid gland carcinoma (51)
